Organism: Bos taurus
Source: Gene Ontology annotations
Aspect: biological process
Evidence codes: IEA electronic annotation

Genes annotated directly (1):
- SHOX2 (SHOX homeobox 2): involved in, IEA

Further genes annotated to more specific terms (2):
- MESP1 (mesoderm posterior bHLH transcription factor 1)
- MAML1 (mastermind like transcriptional coactivator 1)

GO term: cardiac pacemaker cell differentiation
The process in which a relatively unspecialized cell acquires specialized features of a pacemaker cell. Pacemaker cells are specialized cardiomyocytes that are responsible for regulating the timing of heart contractions.
Identifier: GO:0060920
Parent terms: is a cardiac muscle cell differentiation
Child terms with annotated genes: sinoatrial node cell differentiation (2); atrioventricular node cell differentiation (1); cardiac pacemaker cell development (2)
